Organism: Dictyostelium discoideum
Source: Gene Ontology annotations
Aspect: biological process
Evidence codes: IBA biological aspect of ancestor

Genes annotated directly (1):
- DDB_G0270074 (hypothetical protein): involved in, IBA

GO term: beta-glucoside catabolic process
The chemical reactions and pathways resulting in the breakdown of beta-glucoside.
Identifier: GO:1901805
Synonyms: beta-glucoside breakdown; beta-glucoside catabolism; beta-glucoside degradation
Parent terms: is a glycoside catabolic process
